# X-linked intellectual developmental disorder 108

Organism: Xenopus laevis
Source: Alliance of Genome Resources disease annotations
Evidence codes: IEA electronic annotation

A syndromic X-linked intellectual disability characterized by global developmental delay, delayed walking, and poor speech acquisition that has material basis in hemizygous mutation in the SLC9A7 gene on chromosome Xp11.3.

Associated genes (2):
- slc9a7.L (solute carrier family 9 member A7 L homeolog): implicated via orthology, IEA based on SLC9A7 (Hsa)
- slc9a7.S (solute carrier family 9 member A7 S homeolog): implicated via orthology, IEA based on SLC9A7 (Hsa)

Identifier: DOID:0111844
Synonyms: MRX108; XLID108; X-linked mental retardation 108
Parent terms: is a syndromic X-linked intellectual disability; is a X-linked recessive disease
